microRNA set: SLC41A2
Species: Homo sapiens
Database: miEAA, NPInter mature

microRNAs (19):
- hsa-miR-100-3p
- hsa-miR-1256
- hsa-miR-181a-3p
- hsa-miR-181b-5p
- hsa-miR-2053
- hsa-miR-2054
- hsa-miR-223-3p
- hsa-miR-2278
- hsa-miR-3121-3p
- hsa-miR-4328
- hsa-miR-449c-3p
- hsa-miR-498-5p
- hsa-miR-541-3p
- hsa-miR-545-3p
- hsa-miR-548p
- hsa-miR-582-3p
- hsa-miR-621
- hsa-miR-654-3p
- hsa-miR-92a-1-5p
